Ferroptosis suppressors, FerrDb: gene and evidence
Organism: Homo sapiens
Each line gives the evidence, then the gene.

TRPML1 inactivation or blockade of the interaction between TRPML1 and ARL8B inhibited AKT-driven tumorigenesis and cancer therapeutic resistance in vitro and in vivo by promoting ferroptosis [TRPML1 inhibits ARL8B, ARL8B inhibits Ferroptosis; validated; PMID 38924427] Inhibition of lysosomal TRPML1 channel eliminates breast cancer stem cells by triggering ferroptosis [TRPML1 inhibits Ferroptosis; validated; PMID 38802335] -> TRPML1
PCK2 induces gefitinib resistance by suppresses ferroptosis in non-small cell lung cancer [PCK2 promotes GPX4, GPX4 inhibits Ferroptosis, PCK2 promotes SLC7A11, SLC7A11 inhibits Ferroptosis, PCK2 inhibits ACSL4, ACSL4 promotes Ferroptosis; validated; PMID 38850814] -> PCK2
GOLPH3 inhibits erastin-induced ferroptosis in colorectal cancer cells [GOLPH3 inhibits Ferroptosis; validated; PMID 38825780] GOLPH3 promotes tumor malignancy via inhibition of ferroptosis by upregulating SLC7A11 in cholangiocarcinoma [GOLPH3 promotes SLC7A11, SLC7A11 inhibits Ferroptosis; validated; PMID 38390729] -> GOLPH3
TRIB3 promotes malignancy of head and neck squamous cell carcinoma via inhibiting ferroptosis [TRIB3 inhibits ALOXE3, ALOXE3 promotes Ferroptosis; validated; PMID 38429254] TRIB3 knockdown induces ferroptosis in ccRCC cells [TRIB3 inhibits Ferroptosis; validated; PMID 39299601] TRIB3 inhibition by palbociclib promotes ferroptosis in prostate cancer cells [TRIB3 promotes (SOX2/SLC7A11), (SOX2/SLC7A11) inhibits Ferroptosis; validated; PMID 39362848] -> TRIB3
Knockdown of CHPF induced ferroptosis and downregulated the levels of glycolysis-related indexes in colon cancer cells [CHPF inhibits Ferroptosis; validated; PMID 38190270] -> CHPF
These results indicate that SNRPB downregulation may induce G2/M phase arrest, promote ferroptosis, and inhibit cell proliferation [SNRPB inhibits Ferroptosis; validated; PMID 38189879] -> SNRPB
Here, we showed that ZMYND8 reduced ROS and iron to inhibit ferroptosis in aldehyde dehydrogenase-high (ALDHhi) BCSCs, leading to BCSC expansion and tumor initiation in mice [ZMYND8 inhibits KEAP1, KEAP1 inhibits NRF2, NRF2 inhibits Ferroptosis; validated; PMID 38488001] -> ZMYND8
LMTK2 inhibits Ab25-35-elicited ferroptosis, oxidative stress and apoptotic damage in PC12 cells through activating Nrf2/ARE signalling pathway [LMTK2 promotes (Nrf2/ARE), (Nrf2/ARE) inhibits Ferroptosis; validated; PMID 38174688] -> LMTK2
Silencing KPNA2 Promotes Ferroptosis in Laryngeal Cancer by Activating the FoxO Signaling Pathway [KPNA2 inhibits FoxO1a, FoxO1a promotes Ferroptosis, KPNA2 inhibits FoxO3a, FoxO3a promotes Ferroptosis; validated; PMID 38379037] -> KPNA2
AKR1C4 depletion enhances cytotoxic effects of chemotherapy drugs on CRC cells via induction of ferroptosis [AKR1C4 inhibits Ferroptosis; validated; PMID 38890190] -> AKR1C4
DNAJC12 inhibits ferroptosis and apoptosis by activating AKT [DNAJC12 promotes HSP70, HSP70 promotes AKT, AKT inhibits Ferroptosis; validated; PMID 38306757] -> DNAJC12
Knockdown of FTH1 suppressed the osteogenic differentiation of BMSCs, and increased the cellular Fe and ROS levels, and eventually promoted ferroptosis [CRYAB promotes FTH1, FTH1 inhibits Ferroptosis; validated; PMID 38787373] Knockdown of CRYAB Promotes Ferroptosis in CRC Cells In Vitro [CRYAB promotes TRIM55, TRIM55 inhibits β-catenin, β-catenin promotes Ferroptosis; validated; PMID 39126452] -> CRYAB
Thus, these data reveal that DDX39B inhibition synergistically promoted sorafenib-induced ferroptotic cell death in HCC cells [DDX39B promotes GPX4, GPX4 inhibits Ferroptosis; validated; PMID 38701867] -> DDX39B
ERO1α promotes ferroptosis resistance and tumor progression via upregulation of SLC7A11 [ERO1A promotes SLC7A11, SLC7A11 inhibits Ferroptosis; validated; PMID 38610018] -> ERO1A
Knocking out PAFAH2 accelerates ferroptosis and I/R-induced kidney injury [PAFAH2 inhibits Ferroptosis; validated; PMID 38287154] -> PAFAH2
Taken together, these in vitro results suggested that CIRBP played an important role in protecting cardiomyocytes from ferroptosis after cold ischemia [CIRBP inhibits Ferroptosis; validated; PMID 38690728] -> CIRBP
Megakaryocytic IGF1 restricts HSC ferroptosis after radiation injury [IGF1 inhibits Ferroptosis; validated; PMID 38802843] -> IGF1
USP48 overexpression deubiquitinated SLC1A5 to elevate cell proliferation and suppress cell apoptosis, inflammation, ferroptosis and oxidative stress in HG-triggered ARPE-19 cells, thereby inhibiting the progression of diabetic retinopathy [USP48 promotes SLC1A5, SLC1A5 inhibits Ferroptosis; validated; PMID 38427128] -> USP48
HIF-3α promote GPx4 expression and alleviate the ferroptosis in COPD [HIF3A promotes GPX4, GPX4 inhibits Ferroptosis; validated; PMID 39310101] -> HIF3A
RNF126 is a potent ferroptosis suppressor [RNF126 promotes FSP1, FSP1 inhibits Ferroptosis; validated; PMID 38514855] -> RNF126
FGF12 restrains mitochondria-dependent ferroptosis in doxorubicin-induced cardiomyocytes through the activation of FGFR1/AMPK/NRF2 signaling [FGF12 promotes (FGFR1/AMPK/NRF2), (FGFR1/AMPK/NRF2) inhibits Ferroptosis; validated; PMID 38349269] -> FGF12
HMGA1 is upregulated in ESCC and works as a key driver for cisplatin (DDP) resistance in ESCC by repressing ferroptosis [HMGA1 promotes ATF4, ATF4 promotes SLC7A11, SLC7A11 inhibits Ferroptosis; validated; PMID 38319402] -> HMGA1
lncRNA SNHG4 inhibits ferroptosis by orchestrating miR-150-5p/c-Myb axis in colorectal cancer [SNHG4 inhibits miR-150-5p, miR-150-5p inhibits c-Myb, c-Myb inhibits CDO1, CDO1 inhibits GPX4, GPX4 inhibits Ferroptosis; validated; PMID 38692535] -> SNHG4
Through genome-wide CRISPR activation screens, we identify the SWI/SNF (switch/sucrose non-fermentable) ATPases BRM (SMARCA2) and BRG1 (SMARCA4) as ferroptosis suppressors [SMARCA2 promotes NRF2, NRF2 promotes GPX4, GPX4 inhibits Ferroptosis; validated; PMID 38870012] -> SMARCA2
Through genome-wide CRISPR activation screens, we identify the SWI/SNF (switch/sucrose non-fermentable) ATPases BRM (SMARCA2) and BRG1 (SMARCA4) as ferroptosis suppressors [SMARCA4 promotes NRF2, NRF2 promotes GPX4, GPX4 inhibits Ferroptosis; validated; PMID 38870012] -> SMARCA4
